Organism: Homo sapiens
Source: PathWhiz, Enrichment Map gene sets

Genes (8):
HRH1, GNAQ, GNG2, PLCB1, ITPR1, GNB1, PRKCB, NFKB1

Pathway: Thiazinamium H1-Antihistamine Action
Identifier: PW061692
